microRNA set: filamin binding
Species: Homo sapiens
Database: miEAA, miRPathDB GO Molecular function mature

microRNAs (1):
hsa-miR-3685
